symbiont entry into host cell
Pseudomonas aeruginosa PAO1, Gene Ontology annotations

The process by which a symbiont breaches the plasma membrane or cell envelope and enters the host cell. The process ends when the symbiont or its genome is released into the host cell.

Identifier: GO:0046718
Parent terms: is a symbiont entry into host; part of viral life cycle
Aspect: biological process
Evidence codes: IEA electronic annotation

Genes annotated directly (1):
- PA0638 (bacteriophage protein): involved in, IEA
